chromosome/plasmid maintenance: increased (5-hydroxymethylfurfural)
Saccharomyces cerevisiae S288C, Saccharomyces Genome Database phenotype annotations

Parent terms: is a chromosome/plasmid maintenance: increased

Genes whose perturbation gives this phenotype (2):
- ADH6 (NADP-dependent alcohol dehydrogenase): overexpression, homozygous diploid, increased genome stability in 5-HMF treated strains based on a 2-3 fold decrease in the rate of 5-FO PMID:38108644
- ZWF1 (glucose-6-phosphate dehydrogenase): overexpression, homozygous diploid, increased genome stability in 5-HMF treated strains based on a 2-fold decrease in the rate of 5-FOA  PMID:38108644
